Organism: Homo sapiens
Source: Enrichr library Orphanet Augmented 2021
Set type: genes associated with a disease
Resource: http://www.orphadata.org/

Genes (101):
- TTLL12 (tubulin tyrosine ligase like 12)
- MLEC (malectin)
- SLC25A15 (solute carrier family 25 member 15)
- MCM2 (minichromosome maintenance complex component 2)
- REEP6 (receptor accessory protein 6)
- ALDH1B1 (aldehyde dehydrogenase 1 family member B1)
- ELAC2 (elaC ribonuclease Z 2)
- EIF3B (eukaryotic translation initiation factor 3 subunit B)
- CAD (carbamoyl-phosphate synthetase 2, aspartate transcarbamylase, and dihydroorotase)
- DPP3 (dipeptidyl peptidase 3)
- TRIM28 (tripartite motif containing 28)
- AHCY (adenosylhomocysteinase)
- GOT2 (glutamic-oxaloacetic transaminase 2)
- TK1 (thymidine kinase 1)
- SEPHS1 (selenophosphate synthetase 1)
- SND1 (staphylococcal nuclease and tudor domain containing 1)
- VCP (valosin containing protein)
- RRP1B (ribosomal RNA processing 1B)
- AARS2 (alanyl-tRNA synthetase 2, mitochondrial)
- THOP1 (thimet oligopeptidase 1)
- SSRP1 (structure specific recognition protein 1)
- LARS2 (leucyl-tRNA synthetase 2, mitochondrial)
- LETM1 (leucine zipper and EF-hand containing transmembrane protein 1)
- NMT1 (N-myristoyltransferase 1)
- PDIA4 (protein disulfide isomerase family A member 4)
- LMNB2 (lamin B2)
- SHPK (sedoheptulokinase)
- DDX54 (DEAD-box helicase 54)
- USP5 (ubiquitin specific peptidase 5)
- GTPBP3 (GTP binding protein 3, mitochondrial)
- GCN1 (GCN1 activator of EIF2AK4)
- DDB1 (damage specific DNA binding protein 1)
- EIF4G1 (eukaryotic translation initiation factor 4 gamma 1)
- HASPIN (histone H3 associated protein kinase)
- DYNC2I2 (dynein 2 intermediate chain 2)
- MYBBP1A (MYB binding protein 1a)
- DOLPP1 (dolichyldiphosphatase 1)
- ATAD3A (ATPase family AAA domain containing 3A)
- POLD1 (DNA polymerase delta 1, catalytic subunit)
- APEH (acylaminoacyl-peptide hydrolase)
- TEDC2 (tubulin epsilon and delta complex 2)
- MCM4 (minichromosome maintenance complex component 4)
- VARS1 (valyl-tRNA synthetase 1)
- TOMM40 (translocase of outer mitochondrial membrane 40)
- DHCR7 (7-dehydrocholesterol reductase)
- RECQL4 (RecQ like helicase 4)
- LONP1 (lon peptidase 1, mitochondrial)
- C19orf48P (chromosome 19 open reading frame 48, pseudogene)
- SHMT2 (serine hydroxymethyltransferase 2)
- ALDH18A1 (aldehyde dehydrogenase 18 family member A1)
- PARS2 (prolyl-tRNA synthetase 2, mitochondrial)
- RITA1 (RBPJ interacting and tubulin associated 1)
- SMPD4 (sphingomyelin phosphodiesterase 4)
- ZMYND19 (zinc finger MYND-type containing 19)
- HNRNPAB (heterogeneous nuclear ribonucleoprotein A/B)
- ZNF282 (zinc finger protein 282)
- FASN (fatty acid synthase)
- SLC27A4 (solute carrier family 27 member 4)
- TMEM177 (transmembrane protein 177)
- PTBP1 (polypyrimidine tract binding protein 1)
- GEMIN4 (gem nuclear organelle associated protein 4)
- EARS2 (glutamyl-tRNA synthetase 2, mitochondrial)
- SF3B3 (splicing factor 3b subunit 3)
- SLC33A2 (solute carrier family 33 member 2)
- PSMD3 (proteasome 26S subunit, non-ATPase 3)
- NCLN (nicalin)
- RCC1L (RCC1 like)
- TMEM97 (transmembrane protein 97)
- SLC37A4 (solute carrier family 37 member 4)
- WDR5 (WD repeat domain 5)
- SLC5A6 (solute carrier family 5 member 6)
- NUP188 (nucleoporin 188)
- POLRMT (RNA polymerase mitochondrial)
- DNAAF5 (dynein axonemal assembly factor 5)
- IPO4 (importin 4)
- TIMELESS (timeless circadian regulator)
- TRAP1 (TNF receptor associated protein 1)
- DHCR24 (24-dehydrocholesterol reductase)
- SHMT1 (serine hydroxymethyltransferase 1)
- NR2F6 (nuclear receptor subfamily 2 group F member 6)
- ARMC6 (armadillo repeat containing 6)
- HGH1 (HGH1 cochaperone)
- TRAF4 (TNF receptor associated factor 4)
- GANAB (glucosidase II alpha subunit)
- PFAS (phosphoribosylformylglycinamidine synthase)
- SLC4A2 (solute carrier family 4 member 2)
- LRRC59 (leucine rich repeat containing 59)
- CLUH (CLUH binding protein of NUMT mRNA)
- ICMT (isoprenylcysteine carboxyl methyltransferase)
- SLC25A1 (solute carrier family 25 member 1)
- POC1A (POC1 centriolar protein A)
- PGAM5 (PGAM family member 5, mitochondrial serine/threonine protein phosphatase)
- JPT2 (Jupiter microtubule associated homolog 2)
- POFUT1 (protein O-fucosyltransferase 1)
- PEX10 (peroxisomal biogenesis factor 10)
- SLC25A10 (solute carrier family 25 member 10)
- NOL6 (nucleolar protein 6)
- SARS2 (seryl-tRNA synthetase 2, mitochondrial)
- FDXR (ferredoxin reductase)
- NOC2L (NOC2 like nucleolar associated transcriptional repressor)
- TARBP2 (TARBP2 subunit of RISC loading complex)

Set: Isolated sedoheptulokinase deficiency ORPHA:440713
